GO term: membranous septum morphogenesis
Species: Macaca mulatta
Database: Gene Ontology annotations
Description: The process in which the membranous septum is generated and organized. The membranous septum is the upper part of ventricular septum.
Identifier: GO:0003149
Parent terms: is a anatomical structure morphogenesis; part of ventricular septum morphogenesis
Aspect: biological process
Evidence codes: IEA electronic annotation

Genes annotated directly: involved in, IEA (5):
- BMP4 (bone morphogenetic protein 4)
- TGFBR2 (transforming growth factor beta receptor 2)
- ID2 (inhibitor of DNA binding 2)
- TGFB2 (transforming growth factor beta 2)
- NOG (noggin)
